GO term: excitatory synapse assembly
Species: Homo sapiens
Database: Gene Ontology annotations
Description: The aggregation, arrangement and bonding together of a set of components to form an excitatory synapse.
Identifier: GO:1904861
Synonyms: excitatory synapse formation
Parent terms: is a synapse assembly
Child terms with annotated genes: postsynaptic density assembly (12)
Aspect: biological process
Evidence codes: IBA biological aspect of ancestor; IDA direct assay; IEA electronic annotation; IMP mutant phenotype; ISS sequence or structural similarity; TAS traceable author statement

Genes annotated directly (11):
- WNT7A (Wnt family member 7A): involved in, TAS PMID:24449494
- LRRC4 (leucine rich repeat containing 4): involved in, IBA
- WNT5A (Wnt family member 5A): involved in, TAS PMID:24449494
- CLSTN3 (calsyntenin 3): involved in, ISS
- ADGRL2 (adhesion G protein-coupled receptor L2): involved in, ISS
- PLXNB2 (plexin B2): involved in, ISS; IEA
- ADGRL3 (adhesion G protein-coupled receptor L3): involved in, ISS
- NLGN1 (neuroligin 1): involved in, ISS (results in development of glutamatergic synapse) PMID:26440732
- SRGAP2 (SLIT-ROBO Rho GTPase activating protein 2): involved in, IDA PMID:27373832
- SRGAP2C (SLIT-ROBO Rho GTPase activating protein 2C): involved in, IDA PMID:27373832; IDA PMID:34707291
- GRID2 (glutamate ionotropic receptor delta type subunit 2): involved in, IMP PMID:27418511

Further genes annotated to more specific terms (12):
- C1QL3 (complement C1q like 3)
- NRXN3 (neurexin 3)
- ZDHHC12 (zDHHC palmitoyltransferase 12)
- SHANK3 (SH3 and multiple ankyrin repeat domains 3)
- RELN (reelin)
- PTEN (phosphatase and tensin homolog)
- CSMD2 (CUB and Sushi multiple domains 2)
- NRXN2 (neurexin 2)
- NLGN2 (neuroligin 2)
- C1QL2 (complement C1q like 2)
- NRXN1 (neurexin 1)
- NPTX1 (neuronal pentraxin 1)
